# DNA double-strand break processing involved in repair via synthesis-dependent strand annealing

Organism: Aspergillus nidulans FGSC A4
Source: Gene Ontology annotations
Aspect: biological process
Evidence codes: IEA electronic annotation

The 5' to 3' exonucleolytic resection of the DNA at the site of the break to form a 3' single-strand DNA overhang that results in the repair of a double strand break via synthesis-dependent strand annealing.

Genes annotated directly (1):
- ANIA_00556 (MRX complex nuclease subunit): involved in, IEA

Identifier: GO:0010791
Parent terms: is a DNA double-strand break processing; part of double-strand break repair via synthesis-dependent strand annealing
